Organism: Caenorhabditis elegans
Source: WormBase anatomy annotations

Genes expressed here (4):
- egl-17 (uncharacterized protein): WBPaper00005841
- lag-2 (Protein lag-2): WBPaper00038408
- nhr-57 (Nuclear hormone receptor family member nhr-57): WBPaper00056812
- zmp-1 (Matrix metalloproteinase-A): WBPaper00004481

Structure: vulval cell
Hermaphrodite vulva
Identifier: WBbt:0004453
Parent terms: is a vulval syncytia precursor
